MYL3
Homo sapiens, Harmonizome dataset Pathway Commons Protein-Protein Interactions

myosin, light chain 3, alkali; ventricular, skeletal, slow. MYL3 encodes myosin light chain 3, an alkali light chain also referred to in the literature as both the ventricular isoform and the slow skeletal muscle isoform. Mutations in MYL3 have been identified as a cause of mid-left ventricular chamber type hypertrophic cardiomyopathy. [provided by RefSeq, Jul 2008] (NCBI Entrez Gene Database, 4634)

Link: http://www.ncbi.nlm.nih.gov/gene/4634
Set type: interacting protein
Association: protein-protein associations from low-throughput or high-throughput protein-protein interaction data
Measurement: association by data aggregation

Genes (134):
- ACTN3 (actinin alpha 3)
- CACNA1A (calcium voltage-gated channel subunit alpha1 A)
- MCOLN1 (mucolipin TRP cation channel 1)
- LMNA (lamin A/C)
- CPS1 (carbamoyl-phosphate synthase 1)
- HTR3D (5-hydroxytryptamine receptor 3D)
- CACNB1 (calcium voltage-gated channel auxiliary subunit beta 1)
- FKBP1B (FKBP prolyl isomerase 1B)
- TPM1 (tropomyosin 1)
- SRI (sorcin)
- HTR3A (5-hydroxytryptamine receptor 3A)
- MYH11 (myosin heavy chain 11)
- MYH3 (myosin heavy chain 3)
- MCOLN3 (mucolipin TRP cation channel 3)
- CACNB3 (calcium voltage-gated channel auxiliary subunit beta 3)
- CACNA1E (calcium voltage-gated channel subunit alpha1 E)
- TRPC7 (transient receptor potential cation channel subfamily C member 7)
- HNRNPA2B1 (heterogeneous nuclear ribonucleoprotein A2/B1)
- KRT17 (keratin 17)
- YWHAB (tyrosine 3-monooxygenase/tryptophan 5-monooxygenase activation protein beta)
- TRDN (triadin)
- TRPV4 (transient receptor potential cation channel subfamily V member 4)
- TRPV1 (transient receptor potential cation channel subfamily V member 1)
- TSC2 (TSC complex subunit 2)
- CACNG2 (calcium voltage-gated channel auxiliary subunit gamma 2)
- TRPM1 (transient receptor potential cation channel subfamily M member 1)
- RYR3 (ryanodine receptor 3)
- TRPV5 (transient receptor potential cation channel subfamily V member 5)
- CLIC2 (CLIC family member 2)
- ORAI1 (ORAI calcium release-activated calcium modulator 1)
- RYR1 (ryanodine receptor 1)
- CACNB2 (calcium voltage-gated channel auxiliary subunit beta 2)
- H2AX (H2A.X variant histone)
- BANK1 (B cell scaffold protein with ankyrin repeats 1)
- H2BC5 (H2B clustered histone 5)
- H2AC13 (H2A clustered histone 13)
- YWHAZ (tyrosine 3-monooxygenase/tryptophan 5-monooxygenase activation protein zeta)
- CATSPER2 (cation channel sperm associated 2)
- ACTB (actin beta)
- ACTG1 (actin gamma 1)
- MYH2 (myosin heavy chain 2)
- CNGA1 (cyclic nucleotide gated channel subunit alpha 1)
- TRPC6 (transient receptor potential cation channel subfamily C member 6)
- TRPA1 (transient receptor potential cation channel subfamily A member 1)
- DES (desmin)
- ACTN2 (actinin alpha 2)
- H1-0 (H1.0 linker histone)
- CACNA1B (calcium voltage-gated channel subunit alpha1 B)
- YWHAE (tyrosine 3-monooxygenase/tryptophan 5-monooxygenase activation protein epsilon)
- TUBB2A (tubulin beta 2A class IIa)
- RALY (RALY heterogeneous nuclear ribonucleoprotein)
- RPS3 (ribosomal protein S3)
- H4C6 (H4 clustered histone 6)
- CNGB1 (cyclic nucleotide gated channel subunit beta 1)
- CEP250 (centrosomal protein 250)
- TRPM3 (transient receptor potential cation channel subfamily M member 3)
- MCOLN2 (mucolipin TRP cation channel 2)
- TPCN1 (two pore segment channel 1)
- TRPM2 (transient receptor potential cation channel subfamily M member 2)
- CBL (Cbl proto-oncogene)
- VIM (vimentin)
- ITPR1 (inositol 1,4,5-trisphosphate receptor type 1)
- TPCN2 (two pore segment channel 2)
- HTR3B (5-hydroxytryptamine receptor 3B)
- TGIF2LY (TGFB induced factor homeobox 2 like Y-linked)
- YWHAQ (tyrosine 3-monooxygenase/tryptophan 5-monooxygenase activation protein theta)
- CALM1 (calmodulin 1)
- CACNB4 (calcium voltage-gated channel auxiliary subunit beta 4)
- RYR2 (ryanodine receptor 2)
- CACNA1C (calcium voltage-gated channel subunit alpha1 C)
- ANKRD18A (ankyrin repeat domain 18A)
- ATP2B3 (ATPase plasma membrane Ca2+ transporting 3)
- ITPR2 (inositol 1,4,5-trisphosphate receptor type 2)
- CACNA2D2 (calcium voltage-gated channel auxiliary subunit alpha2delta 2)
- FTH1 (ferritin heavy chain 1)
- TRPM6 (transient receptor potential cation channel subfamily M member 6)
- ATP2B1 (ATPase plasma membrane Ca2+ transporting 1)
- TRPV6 (transient receptor potential cation channel subfamily V member 6)
- TRPC4AP (transient receptor potential cation channel subfamily C member 4 associated protein)
- ITPR3 (inositol 1,4,5-trisphosphate receptor type 3)
- MYL12A (myosin light chain 12A)
- CATSPER4 (cation channel sperm associated 4)
- TUBA1C (tubulin alpha 1c)
- ACTA2 (actin alpha 2, smooth muscle)
- YWHAG (tyrosine 3-monooxygenase/tryptophan 5-monooxygenase activation protein gamma)
- TRPC5 (transient receptor potential cation channel subfamily C member 5)
- CACNA1S (calcium voltage-gated channel subunit alpha1 S)
- P2RX1 (purinergic receptor P2X 1)
- MYLK2 (myosin light chain kinase 2)
- TTN (titin)
- CATSPERG (catsper channel auxiliary subunit gamma)
- NPM1 (nucleophosmin 1)
- ATP2B4 (ATPase plasma membrane Ca2+ transporting 4)
- HMGCS2 (3-hydroxy-3-methylglutaryl-CoA synthase 2)
- CATSPER3 (cation channel sperm associated 3)
- YWHAH (tyrosine 3-monooxygenase/tryptophan 5-monooxygenase activation protein eta)
- ATP5F1B (ATP synthase F1 subunit beta)
- H1-6 (H1.6 linker histone, cluster member)
- CATSPERB (catsper channel auxiliary subunit beta)
- HNRNPC (heterogeneous nuclear ribonucleoprotein C)
- SP1 (Sp1 transcription factor)
- ATP2B2 (ATPase plasma membrane Ca2+ transporting 2)
- TRPM7 (transient receptor potential cation channel subfamily M member 7)
- H1-2 (H1.2 linker histone, cluster member)
- STIM1 (stromal interaction molecule 1)
- VASP (vasodilator stimulated phosphoprotein)
- TRPM8 (transient receptor potential cation channel subfamily M member 8)
- MYH9 (myosin heavy chain 9)
- TRPC4 (transient receptor potential cation channel subfamily C member 4)
- TRPC1 (transient receptor potential cation channel subfamily C member 1)
- CATSPER1 (cation channel sperm associated 1)
- CACNA1D (calcium voltage-gated channel subunit alpha1 D)
- TRPC3 (transient receptor potential cation channel subfamily C member 3)
- USP42 (ubiquitin specific peptidase 42)
- KRT18 (keratin 18)
- TUT1 (terminal uridylyl transferase 1, U6 snRNA-specific)
- SFN (stratifin)
- EEF1A1 (eukaryotic translation elongation factor 1 alpha 1)
- CASP3 (caspase 3)
- MYH13 (myosin heavy chain 13)
- TRPV2 (transient receptor potential cation channel subfamily V member 2)
- CACNA2D3 (calcium voltage-gated channel auxiliary subunit alpha2delta 3)
- TRPV3 (transient receptor potential cation channel subfamily V member 3)
- HTR3C (5-hydroxytryptamine receptor 3C)
- ATP5F1A (ATP synthase F1 subunit alpha)
- KRT8 (keratin 8)
- UBC (ubiquitin C)
- CATSPERD (catsper channel auxiliary subunit delta)
- CACNG4 (calcium voltage-gated channel auxiliary subunit gamma 4)
- MYH7 (myosin heavy chain 7)
- PRKDC (protein kinase, DNA-activated, catalytic subunit)
- WNK4 (WNK lysine deficient protein kinase 4)
- H1-3 (H1.3 linker histone, cluster member)
- HSPB1 (heat shock protein family B (small) member 1)
